mitochondrial seryl-tRNA aminoacylation
Bos taurus, Gene Ontology annotations

The process of coupling serine to seryl-tRNA in a mitochondrion, catalyzed by seryl-tRNA synthetase. In tRNA aminoacylation, the amino acid is first activated by linkage to AMP and then transferred to either the 2'- or the 3'-hydroxyl group of the 3'-adenosine residue of the tRNA.

Identifier: GO:0070158
Parent terms: is a seryl-tRNA aminoacylation; is a tRNA aminoacylation for mitochondrial protein translation
Aspect: biological process
Evidence codes: IBA biological aspect of ancestor

Genes annotated directly (1):
- SARS2 (seryl-tRNA synthetase 2, mitochondrial): involved in, IBA
